Organism: Danio rerio
Source: Alliance of Genome Resources curated wild-type expression
Aspect: zebrafish anatomy

Genes expressed here (1):
- cebp1 (CCAAT/enhancer binding protein (C/EBP) 1): (Pharyngula:Prim-25, RNA in situ) PMID:31123027

Structure: immature neutrophil
Any of the immature forms of a neutrophil in which neutrophilic specific granules are present but other phenotypic features of the mature form may be lacking. A neutrophil is a granular leukocyte that in its mature form has a nucleus with three to five lobes connected by slender threads of chromatin, and cytoplasm containing fine inconspicuous granules and stainable by neutral dyes.
Identifier: ZFA:0009328
Synonyms: immature neutrocyte; immature neutrophil leucocyte; immature neutrophil leukocyte; immature neutrophilic leucocyte
Parent terms: is a neutrophil
Child terms with annotated genes: neutrophilic myelocyte (1)
